yolk
Rattus norvegicus, Gene Ontology annotations

The cytoplasmic part that serves as a nutrient reserve or energy source for the developing embryo.

Identifier: GO:0060417
Parent terms: is a cellular anatomical structure; part of cytoplasm
Aspect: cellular component
Evidence codes: IDA direct assay

Genes annotated directly (1):
- Insr (insulin receptor): located in, IDA PMID:1448116
